sperm head-tail coupling apparatus
Sus scrofa, Gene Ontology annotations

A centrosome-based structure consisting of two cylindrical microtubule-based centrioles and associated components which anchors the flagellum to the sperm head.

Identifier: GO:0120212
Synonyms: head-tail coupling apparatus
Parent terms: is a cellular anatomical structure
Aspect: cellular component
Evidence codes: IBA biological aspect of ancestor; IEA electronic annotation

Genes annotated directly (4):
- CEP112 (centrosomal protein 112): is active in, IEA
- CNTLN (centlein): is active in, IEA
- PMFBP1 (polyamine modulated factor 1 binding protein 1): is active in, IBA | located in, IEA
- SPATC1L (spermatogenesis and centriole associated 1 like): is active in, IBA | located in, IEA

Genes annotated directly: located in, IEA (13):
- TEKT2 (tektin 2)
- CAPZB (capping actin protein of muscle Z-line subunit beta)
- AKAP4 (A-kinase anchoring protein 4)
- SPATA6L (spermatogenesis associated 6 like)
- CCDC146 (coiled-coil domain containing 146)
- SUN5 (Sad1 and UNC84 domain containing 5)
- CFAP221 (cilia and flagella associated protein 221)
- CCDC34 (coiled-coil domain containing 34)
- PRKAR1A (protein kinase cAMP-dependent type I regulatory subunit alpha)
- FSIP2 (fibrous sheath interacting protein 2)
- CCDC42 (coiled-coil domain containing 42)
- SPATA6 (spermatogenesis associated 6)
- DNAJB13 (DnaJ heat shock protein family (Hsp40) member B13)
